Disease: Hyperargininemia
Species: Homo sapiens
Database: DisGeNET, all sources
UMLS: C0268548
Class: Disease or Syndrome

Score 0.3 or more (2):
ARG1, BMAL1

Score 0.1 to 0.3 (1):
MED23

Score below 0.1, mostly text-mined (8):
- ABCD1 (ATP binding cassette subfamily D member 1)
- ARSD (arylsulfatase D)
- ASL (argininosuccinate lyase)
- DECR1 (2,4-dienoyl-CoA reductase 1)
- NOS1 (nitric oxide synthase 1)
- NOS2 (nitric oxide synthase 2)
- OTC (ornithine transcarbamylase)
- PPARG (peroxisome proliferator activated receptor gamma)
